Organism: Homo sapiens
Source: Harmonizome dataset Pathway Commons Protein-Protein Interactions
Set type: interacting protein
Association: protein-protein associations from low-throughput or high-throughput protein-protein interaction data
Measurement: association by data aggregation

Genes (910):
SEPTIN2, RPL12, KRT6A, ALDH18A1, FBN1, PDLIM5, CSPG4, SEPTIN7, LASP1, ERLIN1, EPRS1, ITGB6, RBMX, RAC1, MRPL13, EPS15, MMP2, RPN1, RPL18A, DDX21, FBL, SNRNP200, SYNCRIP, PDHB, PYCR1,
RBM3, EIF4G2, ANXA1, PCM1, RPL30, SMCHD1, FASN, PDCD6IP, PSMC6, CBL, IDI1, LYPLA1, KPNB1, RPL32, EYS, MPZL1, MCM4, KRT1, NUDT21, EIF2S3, SRSF6, GBA1, PPP2R1A, SRP14, RTRAF,
MACF1, RPSA, LSM3, AP2S1, UBE2L3, SDHB, FN1, TPP1, RPL10, CEACAM8, YBX1, ACTR3, AP2A1, SART3, EIF3D, ARF6, PSMB6, RPS15, H2BC13, RPS10, LCP1, RPS7, HNRNPL, ANGPT1, ITGB3,
LNPEP, BYSL, GANAB, SUPT5H, RPL7A, RPS11, RPL5, VPS35, TK1, M6PR, TARS1, UBE2N, PLXNB2, EIF4G1, SNRPD3, SEL1L, ERO1A, MBNL1, TYMS, VDAC2, ERBB2, ESYT1, POLR2C, MRPL43, RAC2,
EIF5B, KRT19, GSTP1, PDIA6, VTN, SNRPE, SRSF9, G3BP1, MARS1, PGAM5, P4HTM, HYOU1, MIF, PABPC4, RAP2B, PTPN11, CLNS1A, EIF3K, VASP, HSPD1, ATAD3A, CNBP, RPL10A, SSR1, ANP32B,
SLC3A2, NOP56, HNRNPH2, PTPN23, CCT5, LRRC59, RPL36, IPO5, PSMA7, MYO18A, PRPS2, RPS26, ZYX, RAE1, GNB1L, CEACAM1, BLVRB, CD276, SYK, NAA15, FEN1, TUBB4B, ITGB1, GUSB, CORO1B,
RPL38, EMG1, ATP5ME, PTK2, MATR3, EIF4A3, RPS2, ECE1, TARDBP, IMPDH2, CORO1C, APMAP, MYH10, POLR1C, CAP1, TFAM, CCT2, ADNP, EIF3I, TCP1, BMP2K, UPF1, FAU, MRPS28, EWSR1,
SSRP1, STT3B, DSG1, INPPL1, SND1, VPS26A, CLIC1, RNH1, SGSH, MRPS23, PPT1, GAR1, GNS, CD59, TBC1D15, CD2AP, HNRNPR, PCBP2, EPS15L1, SF1, S100A8, LRPPRC, EIF3L, RPL7, RAB10,
TTC9C, LMNA, KRT2, SSBP1, MRPS34, RBM4, PTBP1, U2AF2, RAB11B, PODXL2, VAMP8, TPBG, HNRNPA2B1, VPS37C, CD44, IPO4, UBE2M, EPB41, MACROH2A1, SNAP23, SNX3, KRT16, CLTA, PSMB1, SPTBN1,
PRPF19, ACAT1, TIAL1, CCT8, FKBP9, IGF2BP3, TNC, MCM3, SRP9, RFC4, PMVK, ATXN2L, IGFBP2, KRT18, CCT4, PPIA, SCARB1, DIMT1, USP39, EEF1B2, LGALS1, RBM12, DYNC1H1, SEC31A, EIF3C,
HSP90AA1, PSMG2, NTPCR, SNRPB, DPP7, SEC23B, PGK1, USP15, CHMP4B, VCL, CLTB, CSNK1A1, FBXO6, ANGPTL3, DDX17, ADAMTSL4, VARS1, STXBP3, ARL2, HNRNPK, CCAR1, RPL28, ITGA4, PLEC, PECAM1,
SLC25A5, AHNAK, DLD, FLOT1, CPNE1, SNRPA1, ARPC3, ARHGEF1, SMAP2, MEMO1, STX4, EIF3E, RPL35, NOP58, PROCR, DIAPH1, MCM6, ITGB5, PELP1, GSTO1, RPL6, HSPA8, NONO, SEC24C, EBNA1BP2,
ALDH1B1, EIF4H, RPL23A, STOM, DSG2, H3-4, RPS28, NARS1, COMT, RPS21, RPL11, SFRP2, SIPA1, CD109, DDX42, TFRC, BTD, EFTUD2, FLNB, HSPA1B, HEXA, RPA2, AKR7A2, SHARPIN, CKAP5,
CLU, GNAI2, H4C6, XPO5, SUN2, FLT4, PSMD11, QKI, SEPTIN9, RSL1D1, PLP1, TNPO1, SERPINA1, HSPB1, TGM2, RCC2, RAB5C, DECR1, RPS25, RPS3, ESD, IQGAP1, AP2B1, GAA, U2AF1,
PSMA3, NCSTN, ESYT2, RPL26, TRAP1, PSMD9, HMGB2, HBG2, LYPLA2, TXNDC15, DDX6, PCBP1, MYL6, CIRBP, SUB1, HNRNPA1, SNU13, PLOD1, ITGAV, SF3A3, PRKDC, DDOST, PSMB2, DAG1, GART,
RBBP4, LDHB, NQO1, RAP1B, SEC61B, VDAC1, RPL13, UTP18, EIF3B, PFN1, SLIRP, RPL18, FOLR1, RPL31, CPSF7, P4HB, EEF1E1, COL18A1, IGHG1, PPIH, SNRNP70, PPP1CB, PLPP3, ILK, NUP155,
S100A7, RACK1, GRB2, LAMC1, TPR, CALR, AUP1, GNAI3, CTSH, SAR1A, RPS14, C1QBP, UBAP2L, MCM2, CNOT1, GTPBP4, EIF4A1, G6PD, HIP1, GDI2, PAFAH1B3, CCT7, CHMP2A, BUB3, TGFBR1,
FKBP10, IARS1, TTLL12, PPA1, UCK2, EIF4E, EMD, H2AC1, YWHAQ, SSB, DHX16, ETF1, LAMP2, RPL8, SCRIB, ACO2, PARP1, RPL22, ATP5F1A, ILF3, FSCN1, RPL24, ATP5PO, CSNK2A1, TUFM,
GIPC1, PPIL1, RPLP2, ACP2, PIGS, NPM1, ANKRD17, YTHDF2, CCN2, SNRPF, IGF2BP1, RPL29, YARS1, KRT31, HIP1R, BROX, DAB2, FDFT1, CD55, TREML2, KRT10, HNRNPA3, GMPS, VCAM1, ABCF1,
FABP3, ECPAS, NUP214, PIN1, PLA2G15, GCN1, ACP1, PHGDH, COPA, SF3B1, FUBP1, CHD4, YWHAB, COL1A1, MAP4, NUP205, EGFR, DNMT1, BTN2A1, LARS1, MYL12B, MDN1, XRCC6, PRDX2, NAT10,
ACOT13, CNN2, NPC1, RPL23, PTGES3, FARSB, ST13, DNAJB1, NSUN2, ITGA3, NISCH, GOLGA7, MCM5, HNRNPAB, CRKL, CD9, NDUFA2, YWHAE, TUBB4A, POFUT4, FUS, PSMB3, MRTO4, CTSD, JCHAIN,
NAA38, NDUFA5, CLIC5, CSNK2B, RPS16, KANK2, CLN5, LONP1, AGFG1, BOLA2, RPS15A, GLRX3, CAPN1, ASNS, COPB1, PFKP, HMGB1, HNRNPH1, AP2M1, IST1, SNRPD1, H1-5, RPL27A, ANKHD1, DDX1,
STON2, HSD17B10, NDUFS3, PSMD2, MPP1, SAR1B, MSN, ACTC1, RPL13A, F2, TOP2A, SF3B3, MAN2B1, PIGR, HEATR1, KIF2C, RSU1, MTREX, SDHA, SNRPA, QARS, NACA, IGF2BP2, LAMA4, HNRNPA0,
RPA1, STIP1, ANXA2, LGALS3, STAMBP, ATP5F1C, RPS20, LMNB1, HSPG2, FLOT2, YWHAG, FKBP4, WDR36, VCP, PRKCB, IGF2R, CLPTM1, MYH9, HMGA1, COL6A3, NCEH1, KRT5, PXN, TMX3, MAPK1,
PCYOX1, HBG1, NDUFA9, CDC42, ACSM3, NAPG, ADAM15, PA2G4, RPS9, CELF2, NOMO1, DNM2, SET, HNRNPU, CPM, TUBB, FYN, RPS3A, MYBBP1A, HNRNPH3, EIF2S1, PPP1CA, HDAC1, CLTC, CAPZA1,
HBE1, TPM1, HK2, FGFR2, UBC, NDUFV2, SRI, PSAP, ELAVL1, PKM, ERLIN2, ALYREF, RPS6, RPL17, ENG, TXN, CBX3, ACTR2, EIF3F, PPP2CA, NAPA, NUP210, PSMB5, TIA1, RPS23,
CAND1, GP1BB, RPS19, GALK1, ATP6AP1, GLMP, NUP93, MDH2, HSPE1, XPO1, PES1, PSMA1, HNRNPD, NUDC, PPFIA3, RPL4, TPM3, RPS5, PSMD12, NUCLEOLIN, RPS4X, FLNC, KIDINS220, XRCC5, ABCE1,
DNASE2, SNRPD2, TUBB6, SLC1A5, PI4KA, H2AZ2, DDX39B, HSPA5, PSMA6, GAPDH, RAB35, KARS1, PDCD6, IPO7, LRBA, VIM, SRSF3, TCERG1, RAVER1, SPP1, PSMC5, PRDX1, PDCD5, ATP6V1B2, RPS27,
COASY, HADHA, RBM14, PSMA4, HSPA13, PFKL, KRT9, ARPC4, CD36, VAPA, STT3A, HP1BP3, DDX18, DDX3X, FLNA, DHX15, RAN, TOP1, PSMD13, CLIC2, PIGT, PDAP1, SLC25A1, CAPRIN1, TRIM28,
BSG, L1CAM, COL5A1, RPLP0, H1-10, SFPQ, MARCKS, SMARCA4, ACVRL1, GALE, PLOD3, PCMT1, PHB1, GSTK1, RPS8, TMPO, RPL14, PRRC2C, DRG1, COPE, MRPS6, ADGRE5, RCC1, RARS1, APRT,
PICALM, H2BC12L, LDHA, PDCD10, EMC1, PRPF8, H1-4, ATP5F1B, BAG6, PNP, PPID, RPL15, COLGALT1, RALY, HNRNPF, PRMT1, TAGLN2, GLUD1, RANBP1, NCBP1, SRSF1, AP2A2, YWHAZ, TLN1, PRPF3,
HSP90AB1, MTHFD1, HNRNPC, PABPC1, ASAH1, VTA1, SCAP, EIF3A, BAG2, RPS24, TOMM34, EEF2, EDC4, DNAJC7, DBN1, APOBEC3C, EIF5, ARCN1, ENO1, CACYBP, AKR1C1, PRMT5, PSMA5, RUVBL2, NHP2,
DHX30, GTF2B, NRP1, HBA2, PUF60, RABIF, RTCB, FUBP3, SETD3, SDCBP, DDX47, CDK1, ACACA, SLC2A1, IMMT, PRPF4, CCT3, PAICS, ACTN4, KHSRP, SMARCA5, CPSF6, VPS28, RPL19, AARS1,
AK2, PHB2, SRM, ZW10, SCARB2, MMP9, P4HA1, DAZAP1, RPL21, A2M, CCT6A, KPNA2, BZW2, KRT8, HNRNPM, PRDX6, DDX5, CAPZB, ARHGAP5, MACROD1, PHF5A, AFDN, PCNA, PDHA1, AIMP2,
YES1, STMN1, SEC22B, RPS18, LARP1, EEF1D, PAFAH1B2, ALDOA, EPN1, PSMG1, HBZ, PSME3, HLA-A, ITSN2, H2BC11, NDUFS1, CHCHD3, MCM7, PLOD2, OLA1, PPP1CC, GRK6, PRDX3, FERMT3, TSPEAR,
MRPL19, APOE, ARF5, RAB7A, PIK3R2, LAMA5, SUMF1, CSE1L, ACTBL2, HSPA9, HNRNPDL, ATP1B3, MYL4, CRTAP, ACLY, CAD, P3H1, LSM12, TKT, LGALS3BP, PSMA2, SIAE, PUM1, PFDN2, STAT5B,
DARS1, CEACAM6, LAMP1, RPS13, CFL1, CAPNS1, UBL5, NECAP2, YWHAH, MAPRE1

Gene list: ITGA5
integrin, alpha 5 (fibronectin receptor, alpha polypeptide). The product of this gene belongs to the integrin alpha chain family. Integrins are heterodimeric integral membrane proteins composed of an alpha chain and a beta chain. This gene encodes the integrin alpha 5 chain. Alpha chain 5 undergoes post-translational cleavage in the extracellular domain to yield disulfide-linked light and heavy chains that join with beta 1 to form a fibronectin receptor. In addition to adhesion, integrins are known to participate in cell-surface mediated signalling. Integrin alpha 5 and integrin alpha V chains are produced by distinct genes. [provided by RefSeq, Jan 2015] (NCBI Entrez Gene Database, 3678)
Link: http://www.ncbi.nlm.nih.gov/gene/3678
